Organism: Homo sapiens
Source: DSigDB
Evidence: PubChem bioassay activity

Targets (2):
- SENP8 (SUMO peptidase family member, NEDD8 specific)
- TDP1 (tyrosyl-DNA phosphodiesterase 1): Potency 11.5821 uM; Potency 20.5962 uM

Compound: deferoxamine
